# Abnormal Brain Ependyma Motile Cilium Physiology MP:0011069

Organism: Mus musculus
Source: Enrichr library MGI Mammalian Phenotype Level 4 2024
Set type: genes associated with a phenotype
Resource: http://www.informatics.jax.org/

Genes (15):
Ak9, Arl6, Ccdc39, Clxn, Dnaaf2, Dnaaf4, Dnaaf5, Drc4, Efhc1, Hoatz, Hydin, Pdcd6ip, Rsph9, Ulk4, Zmynd10
